Set: phospholipase A2 activity
Species: Homo sapiens
Database: Harmonizome dataset GO Molecular Function Annotations 2025
Description: Catalysis of the reaction: phosphatidylcholine + H2O = 1-acylglycerophosphocholine + a carboxylate. (Gene Ontology, GO_0004623)
Link: http://amigo.geneontology.org/amigo/term/GO:0004623
Set type: molecular function
Association: gene-molecular function associations from curated gene annotations
Measurement: association by literature curation

Genes (32):
- PNPLA3 (patatin like domain 3, 1-acylglycerol-3-phosphate O-acyltransferase)
- PLA2G2F (phospholipase A2 group IIF)
- PLA2G2E (phospholipase A2 group IIE)
- PLA2G15 (phospholipase A2 group XV)
- PLA2G2C (phospholipase A2 group IIC)
- ABHD3 (abhydrolase domain containing 3, phospholipase)
- PNPLA4 (patatin like domain 4, phospholipase and triacylglycerol lipase)
- PLA2G2D (phospholipase A2 group IID)
- PLA2G3 (phospholipase A2 group III)
- PNPLA2 (patatin like domain 2, triacylglycerol lipase)
- PLB1 (phospholipase B1)
- PLAAT1 (phospholipase A and acyltransferase 1)
- PLA2G10 (phospholipase A2 group X)
- PLA2G4F (phospholipase A2 group IVF)
- PNPLA8 (patatin like domain 8, phospholipase A2)
- PLA2G4B (phospholipase A2 group IVB)
- PLA2G12A (phospholipase A2 group XIIA)
- PLA2G4C (phospholipase A2 group IVC)
- PLAAT2 (phospholipase A and acyltransferase 2)
- PLAAT3 (phospholipase A and acyltransferase 3)
- PLA2G6 (phospholipase A2 group VI)
- PLA2G2A (phospholipase A2 group IIA)
- PLAAT5 (phospholipase A and acyltransferase 5)
- PLA2G4D (phospholipase A2 group IVD)
- OC90 (otoconin 90)
- PLA2G1B (phospholipase A2 group IB)
- PLAAT4 (phospholipase A and acyltransferase 4)
- PLA2G7 (phospholipase A2 group VII)
- PLA2G4A (phospholipase A2 group IVA)
- PLA2G4E (phospholipase A2 group IVE)
- PRDX5 (peroxiredoxin 5)
- PLA2G5 (phospholipase A2 group V)
